Organism: Homo sapiens
Source: Harmonizome dataset GO Biological Process Annotations 2015
Set type: biological process

Genes (246):
SPINK5, DHPS, MAP3K7, HLA-DQB1, TIGIT, IL12RB1, MAP3K8, IFNB1, IDO1, IL27, CYLD, SYK, TNFSF9, PDPK1, CD274, LAG3, DLG1, CDC42, PRKCZ, SPTA1, ZBTB16, HLA-DPB1, CD209, CASP3, SOCS6,
PELI1, GLI3, CCR2, XCL1, TNFRSF21, IL36R, CD24, PYCARD, TNFSF18, DTX1, CD4, IL6, HLA-DRB4, NCKAP1L, RARA, CLPTM1, CEBPB, CD74, HLA-DQB2, HLA-DRB1, LGALS8, ICOS, NRARP, THY1, FADD,
PTPN2, IKZF1, HLA-DQA2, IL4, IL7, PAWR, CLC, SHH, PRKCQ, IL10, NOD2, PAK3, GATA3, IL18, ADK, PRNP, IL12A, GLMN, PTPRC, CD83, AKT1, TGFB1, PAK1, SOD1, HLA-DMB,
IHH, IFNL1, ZBTB1, NCK2, CARD11, IL2, IFNA2, DUSP3, NCK1, CD300A, HLA-DOA, PAG1, DNAJA3, HLA-E, CBLB, SRC, CARMIL2, CD28, IL2RA, STAT5B, CCL5, BLM, ITGAL, TNFRSF14, IL4R,
CTLA4, RICTOR, EBI3, NDFIP1, TNFSF13B, PIK3CA, PDCD1, PTPN22, IGF1, LYN, BCL6, MAPKAP1, LGALS3, CD3G, TIPE2, LRRC32, IL23A, SIRPG, MAP3K14, RIPK2, AIF1, BTN2A2, PTPN11, PNP, CD5,
GRB2, AP3B1, ITCH, HSPH1, SCGB1A1, DPP4, TESPA1, GLI2, CD247, NKAP, YES1, ZAP70, SOCS5, CCL21, IFNG, ERBB2, TNFSF4, SLC46A2, FOXP3, GPAM, LAT, BAD, RAG1, RORC, VSIG4,
CD276, CD46, HLA-DRB3, TNFSF11, FYN, IRF1, CD3E, PTPN6, VTCN1, ZNHIT1, HLA-G, HLA-DPA1, VCAM1, CTNNB1, MYB, ZC3H8, IL15, IL12B, IL6ST, CCL19, TRAF6, SFTPD, SOX13, LILRB1, PIK3R1,
IGF2, ITPKB, CD2, AP3D1, VNN1, PDE5A, PAK2, TNFSF14, HLX, STAT5A, CD55, MTOR, ADA, BMP4, MLST8, VSIR, RAC1, CD59, TRAF2, BCL10, HLA-DRB5, TNFRSF13C, ZP4, VAV1, HLA-DRA,
MALT1, CD86, ZEB1, IL21, IL23R, RIPK3, IGFBP2, CD3D, XBP1, PDCD1LG2, ADAM8, IL1B, LAX1, SASH3, TGFBR2, CORO1A, CD80, BTLA, ZP3, HHLA2, CSK, SIT1, EFNB1, HSPD1, CD1D,
IL20RB, LCK, GRAP2, NFKBID, TMIGD2, CAMK4, IL7R, SART1, PRELID1, RC3H1, IRF4, CCL2, CAV1, IL36B, HES1, JAK3, FOXN1, LGALS1, EGR3, CD47, FOXJ1

Set: regulation of t cell activation
Any process that modulates the frequency, rate or extent of T cell activation. (Gene Ontology, GO_0050863)
Link: http://amigo.geneontology.org/amigo/term/GO:0050863
